Organism: Homo sapiens
Source: miEAA, miRBase Pubmed precursor

microRNAs (1):
hsa-mir-1199

microRNA set: 23229173
